Organism: Homo sapiens
Source: Enrichr library Orphanet Augmented 2021
Set type: genes associated with a disease
Resource: http://www.orphadata.org/

Genes (100):
ABRA, AC005154, AGAP5, AGAP6, AGBL1, ANKRD23, AP000347, APOBEC2, ASB14, ATM, ATP1B4, ATP2A1, AVIL, BTBD18, C6orf163, CAV3, CHRND, CHRNG, CLDN20, DNHD1, DNM1P46, DNM1P47, EDRF1, ENO3, FAM186A,
GCNT7, GOLGA6L22, GOLGA8R, GON4L, HELB, ITGB1BP2, KCNA7, KLHL40, LMOD2, LRRC37A2, MDM4, MDN1, MRLN, MSS51, MYF5, MYH3, MYH7B, MYH8, MYL1, MYL11, MYOD1, MYOG, NEB, NKTR, NOL9,
NPIPB4, NRDE2, NUTM2G, PARGP1, PCF11, PCNT, PHKG1, PPP1R27, PRDM15, PRKAG3, PROX2, PSMD10P1, PYGM, RAD52, RAPSN, RBM33, RSKR, SFSWAP, SLC35E2A, SLC4A5, SMG1, SMG1P1, SMG1P3, SMG1P7, SMTNL1,
SNX29P2, SPATA31G1, SPDYE1, SPDYE16, SPDYE2, SRPK3, STAC3, STAG3L3, SZT2, TAC4, TAS2R30, TAS2R43, TMEM14EP, TNNT3, TRIM72, TRIM73, TSSK4, TTN, TYRO3P, U51561, UCP3, UNC45B, ZBTB40, ZNF169, ZNF839

Gene set: Autosomal recessive multiple pterygium syndrome ORPHA:2990
